Vesico-Ureteral Reflux
Homo sapiens, Harmonizome dataset DisGeNET Gene-Disease Associations

Link: https://www.disgenet.org/browser/0/1/0/C0042580
Set type: disease
Association: gene-disease associations curated from genetic association studies
Measurement: genetic association by data aggregation from genome-wide association and other genetic association studies

Genes (181):
ACE, ACTG2, AFF4, AGT, AGTR1, AGTR2, ALB, ALMS1, AMBP, ANGPT2, ANKLE2, ANOS1, APC2, ARID1B, ARNT2, ARVCF, ASPM, ASXL1, ATRX, BAZ1B, BNC2, BPTF, C12orf57, CCBE1, CCL2,
CCL5, CCNQ, CDC45, CDK5RAP2, CDK6, CDKL5, CDKN1C, CEP135, CEP152, CEP63, CHD4, CHD7, CHRM3, CIT, CLIP2, COL18A1, COL4A1, COMT, COPB2, CPAP, CXCL8, CXCR1, DACT1, DDX3X, DNMT3B,
DSTYK, EBF3, EEF1A2, EFEMP2, EGF, EHMT1, ELN, EMX2, EXT1, EYA1, FANCI, FARSB, FBLN5, FGFR2, FLNA, FUZ, GATA3, GEN1, GFRA1, GJA1, GNB3, GP1BB, GTF2I, GTF2IRD1, HAAO,
HDAC8, HIRA, HNRNPU, HOXA13, HPSE2, HUWE1, IFNG, IGF2, IL17B, IL18, IL19, IL20, ISL1, JMJD1C, KANSL1, KAT6B, KCNQ1, KIF14, KLK1, KMT2A, KNL1, LCN2, LIMK1, LMX1B, LRIG2,
MAP3K7, MBTPS2, MCPH1, MED13L, MEFV, MFSD2A, MLXIPL, MNX1, NCAPD3, NCAPG2, NFIA, NIPBL, NKX2-1, NRIP1, NSD1, OSR1, PAX2, PAX6, PBX1, PHC1, PIGN, PIGQ, POLR3A, PPP3CA, PRKN,
PSMD12, PTX3, PUF60, PYCR2, RAD21, RARB, RECQL4, REN, RET, RFC2, ROBO2, RREB1, SALL1, SALL4, SASS6, SDHA, SDHAF1, SDHB, SDHD, SEC24C, SEMA3E, SERPINA4, SETD2, SETD5, SH2B1,
SHANK3, SIX1, SIX2, SIX5, SLIT2, SMC1A, SMC3, SOX17, SPP1, STIL, STING1, STRA6, TAF13, TBL2, TBX1, TGFB1, TNF, TNXB, TP63, TRAPPC14, TRPS1, TRRAP, UBE2A, UFD1, UPK3A,
USP7, VANGL1, VEGFA, VPS51, VWA2, WDR62
